Organism: Homo sapiens
Source: Enrichr library Rummagene signatures
Set type: gene sets mined from supplementary tables of open-access papers
Resource: https://rummagene.com/

Labelled down (101):
NRM, NUCLEOLIN, GTF2H4, MNDA, RUNX1, LMO4, JUP, SIX2, SMARCB1, BUD23, SNCA, SLC9A1, PRKRA, KCNS3, SRPK1, OVOL1, TAF6, RUVBL2, MAP3K5, YWHAQ, TRIM25, PKHD1, ZNF593, NR1H2, PTRH2,
TANK, SNX6, NFKBIL1, MNT, TGIF2, NFKBIB, RBM39, PLA2G10, RAB6C, TAF11, NSD3, TGIF1, PBX1, RELA, HIF1A, NFE2L2, SMARCD1, RALY, ZNF207, SMARCA4, NEUROD1, TP53INP2, TICAM1, UBA7, PIM1,
PAWR, SLC22A16, PCSK1, MATR3, PYHIN1, MSX2, SOD2, POLD1, TMEM203, YTHDF2, RAB2A, PRRX1, NFKB2, SEMA3E, SSB, H1-2, PSMD7, RBM14-RBM4, RNF40, RAB6A, TRIM38, SMAD6, RBM14, OLFM1, SAP18,
SMO, IRF7, SMAD1, HNRNPR, MYBBP1A, THUMPD3, SELENOT, WWC1, HMGA1, MECP2, RAB6D, NPNT, SPPL3, SHROOM3, MYO1C, PINK1, MUC1, NR1H4, TCIRG1, NFYC, PRKAR1A, PSMD2, MRTFA, TRPV4, PRLR,
RAB27A

Gene list: PMC6547541-13059 2019 1713 MOESM2 ESM.xlsx-Betw DN-Unnamed 49
Study: PMC6547541
